Organism: Homo sapiens
Source: Enrichr library Orphanet Augmented 2021
Set type: genes associated with a disease
Resource: http://www.orphadata.org/

Genes (101):
- GFAP (glial fibrillary acidic protein)
- TPPP (tubulin polymerization promoting protein)
- CELF4 (CUGBP Elav-like family member 4)
- GRIK4 (glutamate ionotropic receptor kainate type subunit 4)
- PGC (progastricsin)
- PTPRT (protein tyrosine phosphatase receptor type T)
- MAPK8IP2 (mitogen-activated protein kinase 8 interacting protein 2)
- SGSM1 (small G protein signaling modulator 1)
- NTSR2 (neurotensin receptor 2)
- CPLX1 (complexin 1)
- TMEM130 (transmembrane protein 130)
- PEBP4 (phosphatidylethanolamine binding protein 4)
- JAKMIP3 (Janus kinase and microtubule interacting protein 3)
- SFTPD (surfactant protein D)
- SLC34A2 (solute carrier family 34 member 2)
- WIF1 (Wnt inhibitory factor 1)
- NAPSA (napsin A aspartic peptidase)
- MCF2L (MCF.2 cell line derived transforming sequence like)
- CALY (calcyon neuron specific vesicular protein)
- GGTLC1 (gamma-glutamyltransferase light chain 1)
- CNTN6 (contactin 6)
- ABCC8 (ATP binding cassette subfamily C member 8)
- SLC17A7 (solute carrier family 17 member 7)
- EFR3B (EFR3 homolog B)
- RASGRF1 (Ras protein specific guanine nucleotide releasing factor 1)
- LONRF2 (LON peptidase N-terminal domain and ring finger 2)
- PRRT2 (proline rich transmembrane protein 2)
- SYNDIG1L (synapse differentiation inducing 1 like)
- DLGAP2 (DLG associated protein 2)
- SFTPC (surfactant protein C)
- SYP (synaptophysin)
- KCNJ9 (potassium inwardly rectifying channel subfamily J member 9)
- HTR5A (5-hydroxytryptamine receptor 5A)
- TMEM235 (transmembrane protein 235)
- GRM5 (glutamate metabotropic receptor 5)
- KCNT1 (potassium sodium-activated channel subfamily T member 1)
- ZDHHC11B (zDHHC palmitoyltransferase 11B (putative))
- SFTPA1 (surfactant protein A1)
- ADGRA1 (adhesion G protein-coupled receptor A1)
- RPL13AP17 (ribosomal protein L13a pseudogene 17)
- LMO3 (LIM domain only 3)
- PNMA2 (PNMA family member 2)
- ATP13A4 (ATPase 13A4)
- MOBP (myelin associated oligodendrocyte basic protein)
- SFTPA2 (surfactant protein A2)
- GRIA2 (glutamate ionotropic receptor AMPA type subunit 2)
- GPIHBP1 (glycosylphosphatidylinositol anchored high density lipoprotein binding protein 1)
- SCN2B (sodium voltage-gated channel beta subunit 2)
- GABRD (gamma-aminobutyric acid type A receptor subunit delta)
- TMEM163 (transmembrane protein 163)
- ELAVL3 (ELAV like RNA binding protein 3)
- MAPK4 (mitogen-activated protein kinase 4)
- KCNK3 (potassium two pore domain channel subfamily K member 3)
- CHD5 (chromodomain helicase DNA binding protein 5)
- SCN1A (sodium voltage-gated channel alpha subunit 1)
- TNR (tenascin R)
- ABCA3 (ATP binding cassette subfamily A member 3)
- SRCIN1 (SRC kinase signaling inhibitor 1)
- MMD2 (monocyte to macrophage differentiation associated 2)
- STXBP1 (syntaxin binding protein 1)
- GKN2 (gastrokine 2)
- GRIN1 (glutamate ionotropic receptor NMDA type subunit 1)
- CDH22 (cadherin 22)
- SEPTIN4 (septin 4)
- NSG2 (neuronal vesicle trafficking associated 2)
- SFTPB (surfactant protein B)
- SCRT1 (scratch family transcriptional repressor 1)
- NXPH1 (neurexophilin 1)
- HAPLN2 (hyaluronan and proteoglycan link protein 2)
- TMEM108 (transmembrane protein 108)
- DSCAML1 (DS cell adhesion molecule like 1)
- CBLN4 (cerebellin 4 precursor)
- RAB6B (RAB6B, member RAS oncogene family)
- SLC12A5 (solute carrier family 12 member 5)
- KCNC1 (potassium voltage-gated channel subfamily C member 1)
- LGI3 (leucine rich repeat LGI family member 3)
- AQP4 (aquaporin 4)
- CHRM1 (cholinergic receptor muscarinic 1)
- SPTBN4 (spectrin beta, non-erythrocytic 4)
- VWA3A (von Willebrand factor A domain containing 3A)
- LMTK1 (lemur tail kinase 1)
- SFTA2 (surfactant associated 2)
- COL20A1 (collagen type XX alpha 1 chain)
- KNDC1 (kinase non-catalytic C-lobe domain containing 1)
- MAG (myelin associated glycoprotein)
- C16orf89 (chromosome 16 open reading frame 89)
- KSR2 (kinase suppressor of ras 2)
- ACTL6B (actin like 6B)
- PRR36 (proline rich 36)
- ANKS1B (ankyrin repeat and sterile alpha motif domain containing 1B)
- CRTAC1 (cartilage acidic protein 1)
- TCEAL6 (transcription elongation factor A like 6)
- RIMKLA (ribosomal modification protein rimK like family member A)
- OPALIN (oligodendrocytic myelin paranodal and inner loop protein)
- TTC9B (tetratricopeptide repeat domain 9B)
- CACNA2D2 (calcium voltage-gated channel auxiliary subunit alpha2delta 2)
- SFTA3 (surfactant associated 3)
- MAPT (microtubule associated protein tau)
- FBXL16 (F-box and leucine rich repeat protein 16)
- PCSK2 (proprotein convertase subtilisin/kexin type 2)
- LRP2 (LDL receptor related protein 2)

Gene list: Infant acute respiratory distress syndrome ORPHA:70587
